Organism: Homo sapiens
Source: MSigDB 2026.2.Hs, BioCarta pathways

Members (24):
- AKT1 (AKT serine/threonine kinase 1)
- APAF1 (apoptotic peptidase activating factor 1)
- BAD (BCL2 associated agonist of cell death)
- CASP9 (caspase 9)
- CTNNB1 (catenin beta 1)
- EGFR (epidermal growth factor receptor)
- ERBB2 (erb-b2 receptor tyrosine kinase 2)
- GH1 (growth hormone 1)
- GHR (growth hormone receptor)
- GRB2 (growth factor receptor bound protein 2)
- HRAS (HRas proto-oncogene, GTPase)
- ITGB1 (integrin subunit beta 1)
- MAPK1 (mitogen-activated protein kinase 1)
- MAPK3 (mitogen-activated protein kinase 3)
- MUC2 (mucin 2, oligomeric mucus/gel-forming)
- PIK3CA (phosphatidylinositol-4,5-bisphosphate 3-kinase catalytic subunit alpha)
- PIK3CG (phosphatidylinositol-4,5-bisphosphate 3-kinase catalytic subunit gamma)
- PIK3R1 (phosphoinositide-3-kinase regulatory subunit 1)
- RHOA (ras homolog family member A)
- SHC1 (SHC adaptor protein 1)
- SOS1 (SOS Ras/Rac guanine nucleotide exchange factor 1)
- TFF1 (trefoil factor 1)
- TFF2 (trefoil factor 2)
- TFF3 (trefoil factor 3)

Gene set: BIOCARTA_TFF_PATHWAY
Trefoil Factors Initiate Mucosal Healing. Maintaining the integrity of the gastrointestinal tract despite the continual presence of microbial flora and injurious agents is essential. Epithelial repair requires restitution and regeneration. During restitution, epithelial cells spread and migrate across the basement membrane to re-establish surface-cell continuity, a process that is independent of cell proliferation. Epithelial continuity depends on a family of small abundant secreted proteins, the trefoil factors (TFFs). The trefoil factor (TFF) family comprises the gastric peptides pS2/TFF1 and spasmolytic peptide (SP)/TFF2, and the intestinal trefoil factor (ITF)/TFF3. Their fundamental action is to promote epithelial-cell restitution within the gastrointestinal tract. TFFs are abundantly secreted onto the mucosal surface by mucus-secreting cells. Their expression is rapidly and coordinately upregulated at the margins of mucosal injury. Secreted TFF acts on adjacent mucosal cell populations either extracellularly (augmenting barrier function) or intracellularly (transcriptional and signalling events). TFF response elements in TFF gene promoters allow increases in TFF expression through auto-induction and cross-induction of other TFFs, in addition to mucin expression and possibly tumor suppression. Cell migration is the result of integrated disruption of cellcell and cellsubstratum adhesion and prevention of apoptosis through cell detachment. Epithelial movement therefore requires integration of motogenic and cell-survival signals. This is achieved by activation of several intracellular signalling pathways that converge on ERK/MAPK and possibly NF-B activation. Serine phosphorylation of the extracellular signal-regulated kinases (ERKs)/mitogen-activated protein kinases (MAPKs) 1 and 2 is central to trefoil factor -mediated signalling, lying downstream of EGFR activation and possibly FAK activation (through recruitment of GRB2 and SOS). Cell migration might result from cooperation between ERK/MAPKs and Rho proteins, FAK activation, beta-integrin clustering and beta-catenin activation. Abrogation of cell death has been shown to require both PI3K activation and ERK/MAPK activation; the former operates through serine/threonine phosphorylation of AKT/protein kinase B, serine phosphorylation of BAD (BCL-2 agonist of cell death) and inhibition of mitochondrial cytochrome c release and formation of the apoptosome (APAF1, caspase-9 (CASP9) and cytochrome c (CYT-c). Translocation of phosphorylated ERK/MAPK to the nucleus leads to amplification and de-restriction of TFF expression to ensure sustained action.
